BH4-deficient hyperphenylalaninemia A
Caenorhabditis elegans, Alliance of Genome Resources disease annotations

A tetrahydrobiopterin (BH4)-deficient hyperphenylalaninemia that is characterized by hyperphenylalaninemia, depletion of the neurotransmitters dopamine and serotonin, and progressive cognitive and motor deficits that has material basis in autosomal recessive inheritance of mutation in the gene encoding 6-pyruvoyl-tetrahydropterin synthase (PTS) on chromosome 11q23.1.

Identifier: DOID:0090106
Synonyms: 6-pyruvoyl-tetrahydrobiopterin synthase deficiency; 6-pyruvoyl-tetrahydropterin synthase deficiency; HPABH4A; Hyperphenylalaninemia, BH4-Deficient, Type A; Hyperphenylalaninemia due to 6-pyruvoyltetrahydropterin synthase deficiency; PTS Deficiency
Parent terms: is a autosomal recessive disease; is a tetrahydrobiopterin (BH4)-deficient hyperphenylalaninemia; is a phenylketonuria
Evidence codes: IEA electronic annotation

Associated genes (1):
- ptps-1 (Putative 6-pyruvoyl tetrahydrobiopterin synthase): implicated via orthology, IEA based on PTS (Hsa), Pts (Mmu)
